PD182044
Homo sapiens, Probes & Drugs

Targets (19):
- MTCA1: biochemical pActivity 6.73
- CA: biochemical pActivity 6.98; cellular pActivity 6.98
- CYNT: biochemical pActivity 6.34
- CA9 (carbonic anhydrase 9): biochemical pActivity 6.57
- CA2 (carbonic anhydrase 2): biochemical pActivity 7.4
- CA1 (carbonic anhydrase 1): biochemical pActivity 5.19
- CA5B (carbonic anhydrase 5B): biochemical pActivity 5.45
- CA5A (carbonic anhydrase 5A): biochemical pActivity 5.12
- CA13 (carbonic anhydrase 13): biochemical pActivity 7.27
- CAN2: biochemical pActivity 6.01
- CA4 (carbonic anhydrase 4): biochemical pActivity 7.1
- MTCA2: biochemical pActivity 4.5
- CA6 (carbonic anhydrase 6): biochemical pActivity 5.33
- CA7 (carbonic anhydrase 7): biochemical pActivity 7.21
- 1272966: biochemical pActivity 6.07
- NCE103: biochemical pActivity 6.96
- CA12 (carbonic anhydrase 12): biochemical pActivity 7.7
- CA15: biochemical pActivity 7.08
- CA14 (carbonic anhydrase 14): biochemical pActivity 7.82
